Organism: Homo sapiens
Source: ChEA3 tissue library, retina
Content: genes co-expressed with the factor in samples of this tissue

Co-expressed genes (300):
RPRD1B, IST1, TTI1, ZNF317, EIF3L, ZCCHC3, CLCN5, MORC2, UXT, ADNP, RPL26, PIGU, ERVK3-1, RBBP9, NKRF, MTMR8, MED12, JADE3, ZNF845, ZNF222, ZNF137P, ZSCAN32, CTNNBL1, TAF4, RPS4X,
CTD-2331H12.5, IFT52, ZNF416, RAE1, SRRD, ZNF182, ZMYM3, RBM12, VPS16, RANBP10, ZNF468, ASXL1, ZNF227, ARMCX5, AMER1, RGL4, ACTR5, LRRC3, CSNK2A1, GID8, AAR2, PANK2, EIF3D, TGIF2, DRICH1,
TGIF2-RAB5IF, ZNF816, PLAGL2, PHF8, CASK, ZNF235, SF3A1, IPO5P1, PHF5A, ZBTB33, N4BP1, ZNF211, UBQLN4, ATXN1L, RPS11, OSER1, SNRPD3, ZNF304, ZDHHC9, ABCB7, ARMCX6, GABARAP, RALGAPB, MCM3AP, RNF185,
RNFT1, FBXO7, MIEF1, NCOA5, FOXO4, CCT8, YBEY, SRR, CMIP, XRN2, SREBF2, ELMO2, UBA1, RP11-572P18.1, AP2B1, SLC7A6OS, ZNF550, NELFCD, ZNF232, DERL1, ZNF607, CYYR1, KDM4A, CASC3, BRD2,
ZNF57, PATZ1, ZNF449, POLDIP3, GLOD4, RNF114, CCDC97, SLC25A17, MRPL45, IFT27, CTC-559E9.6, HDAC6, TMLHE, ZNF343, PATL1, MBD1, RTCB, RTL5, NSFL1C, SMYD5, PBX4, NEDD4L, OGT, EIF3H, ERGIC3,
CTD-2583A14.11, DCAF7, FBL, PSEN1, SS18L1, RPL39, COPZ1, PQBP1, PRUNE1, DERL2, PLCG1, YES1P1, ZNF45, ZNF266, ANKHD1-EIF4EBP3, NONO, SMG8, EIF3C, CSNK1E, RHOF, RP11-468E2.1, ZNF320, ZNF350, CIAPIN1, LSM14B,
TDRP, STRADA, WASH4P, RPL10, PI4KAP2, ZNF18, ZNF565, BAZ2A, COQ9, MAPRE1, EIF1, ST13, AC011043.1, H1-0, NIPSNAP1, RBMX, ZNF836, PHKA2, SHLD1, TAFAZZIN, DHX35, STX8, ZNF587B, PCBP2, C20orf96,
ZNF586, RPL17, TRAPPC2B, SF1, CRLS1, RTL6, FAM53C, ZNF778, MT-CO3, C21orf91, GMIP, ANKFY1, ZNF263, CFDP1, IGBP1, CDK16, AP000275.65, HMGXB4, AP000347.4, GGA3, UBE2G1, PDRG1, HDHD5, PISD, ARMCX3,
ZNF324, SRSF6, CCDC117, WRAP53, KIZ, ZCCHC14, SCAF4, PCED1A, ZNF146, RTL10, USP27X, GGA2, RBM39, ZBED4, RSAD1, GPR107, ELP5, ZNF551, ABHD3, FTLP12, PRR14L, DGCR8, ASLP1, TMEM185A, RP11-255H23.2,
SPRY3, PIP4K2C, KDM5C, HSBP1, ZSWIM3, ADIPOR2, TM9SF4, YWHAE, PI4KAP1, ZNF134, PITPNB, DRG1, KAT14, SUGP2, CIB2, KCNS1, MAMLD1, IDH1, SMOX, BCORL1, ZNF133, CTD-2369P2.12, TANC2, EDC3, ZNF749,
TOP3B, PRMT5, RSL24D1P11, UBE2R2, ACAA2, ARMC7, VAT1, EBF4, CTD-2331H12.8, DHX40, SUGP1, LOC102724560, PABPC1L, ZNF878, ZNF547, ZNF175, SUCLG1, TM6SF2, EIF1B, HPS4, RPS15A, RPL23, WWC1, KRT10-AS1, DNAAF3,
RP11-15H20.8, MGME1, ZNF337, COX7A2L, METTL16, SEC23B, HEATR6, BNIP3P15, KMT2B, DDX19B, CDK5RAP1, CHKB, RPS16, HSD17B10, GZF1, YTHDF1, XBP1, UBB, PSMF1, TRAPPC2L, ZNF702P, AMZ2P1, WDR45, MKS1, OCRL

Transcription factor: ZNF473 (zinc finger protein 473)
